# abnormal nephron morphology

Organism: Mus musculus
Source: Mouse Genome Informatics, Mammalian Phenotype annotations of single-gene genotypes
Further genes annotated only to more specific terms: 422

any structural anomaly of the filtering unit of the kidney that includes the renal corpuscle, proximal and distal convoluted tubules, and loop of Henle

Genes whose perturbation gives this phenotype (9):
- Bdkrb2 (bradykinin receptor, beta 2): Bdkrb2<tm1Jfh>/Bdkrb2<tm1Jfh> PMID:11015607
- Br (brachyrrhine): Br/Br PMID:11511678
- Foxd1 (forkhead box D1): Foxd1<tm1Lai>/Foxd1<tm1Lai> PMID:8666231
- Lgr4 (leucine-rich repeat-containing G protein-coupled receptor 4): Lgr4<tm1.2Knis>/Lgr4<tm1.2Knis> PMID:16785743
- Os (oligosyndactylism): Os/Os<+> PMID:7544540
- Six2 (sine oculis-related homeobox 2): Six2<tm1Gco>/Six2<tm1Gco> PMID:17036046
- Tk1 (thymidine kinase 1): Tk1<tm1Vnd>/Tk1<tm1Vnd> PMID:12559842
- Tlr4 (toll-like receptor 4): Tlr4<tm1Aki>/Tlr4<tm1Aki> PMID:18974879
- Uox (urate oxidase): Uox<tm1Bay>/Uox<tm1Bay> PMID:8290593; Uox<em1Cli>/Uox<em1Cli> PMID:28729031

Identifier: MP:0003881
Parent terms: is a abnormal kidney morphology
Child terms with annotated genes: abnormal renal tubule morphology (233); abnormal renal corpuscle morphology (295); abnormal nephron number (21); nephron necrosis (2); absent nephron (2); dilated nephron (4); renal cast (35); abnormal nephron morphogenesis (2)
